Transcription factor: IL6 (interleukin 6)
Species: Homo sapiens
Database: TransmiR v3, literature

Activated microRNAs (3):
- hsa-let-7a: PMID 21352471
- hsa-let-7b: PMID 21352471
- hsa-mir-146b: feedback loop; PMID 24428800

Repressed microRNAs (5):
- hsa-mir-148a: PMID 20146264
- hsa-mir-152: PMID 20146264
- hsa-mir-301a: PMID 20146264
- hsa-mir-301b: PMID 20146264
- hsa-mir-370: PMID 23110045

Regulated microRNAs, direction not stated (1):
- hsa-mir-519c: PMID 20233879
